# PD188364

Organism: Homo sapiens
Source: Probes & Drugs

Targets (8):
- FFP: biochemical pActivity 4.4
- ALDH1A1 (aldehyde dehydrogenase 1 family member A1): biochemical pActivity 4.62
- MIF (macrophage migration inhibitory factor): biochemical pActivity 6.96
- HSD17B10 (hydroxysteroid 17-beta dehydrogenase 10): biochemical pActivity 4.4
- RORC (RAR related orphan receptor C): biochemical pActivity 5.0
- MAPT (microtubule associated protein tau): biochemical pActivity 4.65
- LMNA (lamin A/C): biochemical pActivity 4.95
- F2 (coagulation factor II, thrombin): biochemical pActivity 5.51
